Organism: Homo sapiens
Source: Harmonizome dataset GO Biological Process Annotations 2015
Set type: biological process

Genes (165):
ATP1B1, ANO9, MEF2C, PDE4B, KCNE2, RNF207, BCL2, GSG1L, STK39, DAPK1, UTRN, CABP1, MMP9, MINK1, CASQ2, AHCYL1, TWIST1, TRDN, NEDD4L, TLR9, GNB5, PARK7, CAB39, NLGN2, CACNG7,
YWHAE, FXYD3, EPO, IKBKB, DRD4, CAV3, PPARG, OXSR1, SYNGR3, SCN2B, NEDD4, AKAP9, JSRP1, TCAF1, CACNG4, FXYD4, GSTO1, JPH3, FXYD2, PDE4D, HRC, SLN, HOMER1, CACNG5, KCNJ1,
CAV1, OPRM1, PRKCD, NPPA, ATP1A2, NETO2, FHL1, CACNB4, SHANK1, GLRX, WWP2, DRD2, FXYD7, AKAP6, CRHR1, SLC9A1, CRACR2A, RASGRF1, ANK3, FXYD5, STOM, MAPK8IP2, CAMK2D, KCNAB1, SCN4B,
NKX2-5, CRH, RYR2, AHNAK, JPH2, TCAF2, GALR2, NOS1AP, ASIC2, ATP1B3, S100A1, SCN1B, KCNRG, INS, FKBP1A, PRKCE, NDFIP2, SCN3B, SGK2, JPH1, WNK3, HTT, RANGRF, NDFIP1, CTTNBP2NL,
PRKACA, SNCA, DLG4, FKBP1B, CHP1, KCNJ11, APOA2, KCNIP2, FGF12, NLGN1, PPARGC1A, CLIC2, CACNB2, PTK2B, TRPC6, MYO5A, CRHBP, RELN, CACNG3, GAL, CTSS, PON1, PLCG2, CACNB1, ACTN2,
CFTR, NHERF1, JPH4, PPIF, NOS1, GSTM2, YWHAH, KCNE1, SRI, DMD, GPD1L, KMT2A, SHANK3, CNIH2, ATP1B2, DRD3, PLA2G6, RASGRF2, SGK1, PLN, CACNA1D, CACNG2, PTPN3, STIM1, ACTN4,
TESC, ADRB1, KCNE5, ADRA2A, NLGN3, RIPK1, CNIH3, ANK2, WNK2, STIM2, HAP1, CACNG8, FXYD1, CACNB3, PKD2

Gene list: regulation of transporter activity
Any process that modulates the activity of a transporter. (Gene Ontology, GO_0032409)
Link: http://amigo.geneontology.org/amigo/term/GO:0032409
